GO term: protein tyrosine phosphatase activator activity
Species: Schizosaccharomyces pombe
Database: Gene Ontology annotations
Description: Binds to and increases the activity of a phosphotyrosine phosphatase, an enzyme which catalyzes of the removal of a phosphate group from a tyrosyl phenolic group of a protein.
Identifier: GO:0008160
Parent terms: is a protein phosphatase activator activity
Aspect: molecular function
Evidence codes: IBA biological aspect of ancestor

Genes annotated directly (2):
- ypa1 (type 2A protein phosphatase regulator): enables, IBA
- ypa2 (serine/threonine-protein phosphatase 2A activator 2): enables, IBA
